Organism: Homo sapiens
Source: Gene Ontology annotations
Aspect: biological process
Evidence codes: IDA direct assay; IEA electronic annotation; IMP mutant phenotype; ISS sequence or structural similarity

Genes annotated directly (7):
- POU5F1 (POU class 5 homeobox 1): involved in, IMP PMID:18388306; IDA PMID:19409607; IMP PMID:19736317
- KIT (KIT proto-oncogene, receptor tyrosine kinase): involved in, IEA
- NOG (noggin): involved in, IMP PMID:17889703
- SOX2 (SRY-box transcription factor 2): involved in, IMP PMID:18388306; IDA PMID:19409607; IMP PMID:19736317
- ZFP36L2 (ZFP36 like 2 zinc finger CCCH-type): involved in, ISS; IEA
- REST (RE1 silencing transcription factor): involved in, ISS; IEA
- NANOG (Nanog homeobox): involved in, IMP PMID:18388306

Genes annotated directly: involved in, ISS (6):
NR5A2, LIG4, SOX9, SKI, TBX1, ESRRB

Further genes annotated to more specific terms (1):
- SIX2 (SIX homeobox 2)

GO term: somatic stem cell population maintenance
Any process by which an organism retains a population of somatic stem cells, undifferentiated cells in the embryo or adult which can undergo unlimited division and give rise to cell types of the body other than those of the germ-line.
Identifier: GO:0035019
Parent terms: is a stem cell population maintenance
Child terms with annotated genes: mesenchymal stem cell maintenance involved in nephron morphogenesis (1)
